Uterine Neoplasms
Mus musculus, Rat Genome Database disease ontology annotations

Tumors or cancer of the UTERUS.

Identifier: DOID:9004268
Synonyms: neoplasm of uterus; tumour of uterus; uterine neoplasm; uterine tumor; uterus neoplasm; uterus neoplasms
Parent terms: is a uterine disease; is a Female Genital Neoplasms
Child terms with annotated genes: uterine benign neoplasm (34); uterine cancer (10775); Uterine Cervical Neoplasms (6269); Hereditary Leiomyomatosis and Renal Cell Cancer (2); Endometrial Neoplasms (8144)
Further genes annotated only to more specific terms: 10802
Evidence codes: IEP expression pattern; IMP mutant phenotype; ISO sequence orthology

Genes annotated directly (23):
- Bap1 (Brca1 associated protein 1): ISO from CTD PMID:25231345
- Pms2 (PMS1 homolog2, mismatch repair system component): ISO from ClinVar PMID:17576681
- Hmga1 (high mobility group AT-hook 1): ISO from CTD PMID:18645019
- Rp1 (retinitis pigmentosa 1 (human)): ISO from ClinVar PMID:11527933
- Kras (Kras proto-oncogene, GTPase): ISO from CTD PMID:17325976
- Ctnnb1 (catenin beta 1): IEP PMID:17072826
- Notch1 (notch 1): ISO from ClinVar PMID:25741868
- Smad3 (SMAD family member 3): ISO from CTD PMID:22228119
- Csf3 (colony stimulating factor 3 (granulocyte)): ISO from CTD PMID:9774950
- Tert (telomerase reverse transcriptase): ISO PMID:17273731
- Pten (phosphatase and tensin homolog): ISO from ClinVar
- Rhbdf2 (rhomboid 5 homolog 2): ISO from ClinVar PMID:28492532
- Hoxb9 (homeobox B9): ISO from CTD PMID:27182052
- Psmb9 (proteasome (prosome, macropain) subunit, beta type 9 (large multifunctional peptidase 2)): IMP PMID:11782352
- Nkx2-1 (NK2 homeobox 1): ISO PMID:17504987
- Ret (ret proto-oncogene): ISO from ClinVar PMID:25741868
- Prom1 (prominin 1): ISO from CTD PMID:21919130
- Inhba (inhibin beta-A): ISO from CTD PMID:22228119
- Palb2 (partner and localizer of BRCA2): ISO from ClinVar PMID:17200668
- Flt1 (FMS-like tyrosine kinase 1): ISO PMID:15823121
- Cdkn1b (cyclin dependent kinase inhibitor 1B): ISO from CTD PMID:16391232
- Pole (polymerase (DNA directed), epsilon): ISO from ClinVar PMID:28492532
- Pdgfra (platelet derived growth factor receptor, alpha polypeptide): ISO PMID:17049587
